Category: Transcription factor: E2F
Species: Caenorhabditis elegans
Database: WormCat

Genes (2):
- efl-3 (Transcription factor efl-3)
- efl-2 (Transcription factor efl-2)
